Gene list: COPI-coated vesicle membrane (GO:0030663)
Species: Danio rerio
Database: FishEnrichr library GO Cellular Component 2018
Set type: genes annotated to a Gene Ontology cellular component

Genes (14):
- arcn1a (archain 1a)
- arcn1b (archain 1b)
- arfgap2 (ARF GTPase activating protein 2)
- arfgap3 (ARF GTPase activating protein 3)
- copa (coat protein complex I subunit alpha)
- copb1 (coat protein complex I subunit beta 1)
- copb2 (coat protein complex I subunit beta 2)
- cope (COPI coat complex subunit epsilon)
- copg2 (coat protein complex I subunit gamma 2)
- copz1 (coat protein complex I subunit zeta 1)
- copz2 (coat protein complex I subunit zeta 2)
- dipk2aa (divergent protein kinase domain 2Aa)
- dipk2ab (divergent protein kinase domain 2Ab)
- tmed3 (transmembrane p24 trafficking protein 3)
